Organism: Danio rerio
Source: Alliance of Genome Resources curated wild-type expression
Aspect: zebrafish anatomy

Genes expressed here (43):
- fgf10a (fibroblast growth factor 10a): (Larval:Protruding-mouth, RNA in situ) PMID:19422819; (Larval:Protruding-mouth, RNA in situ) PMID:21925490
- foxa2 (forkhead box A2): (Hatching:Pec-fin, RNA in situ) PMID:21925490; (Hatching:Pec-fin, RNA in situ) PMID:19422819
- eif4e2 (eukaryotic translation initiation factor 4E family member 2): (Larval:Day 4, RNA in situ) PMID:30902983
- pax9 (paired box 9): (Larval:Days 7-13, RNA in situ) PMID:26630178; (Adult, RNA in situ) PMID:26630178
- agr2 (anterior gradient 2): (Adult, RT-PCR) PMID:17175205; (Larval:Day 4, RNA in situ) PMID:17175205; 2 more
- ly97.1: (Larval:Day 4, RNA in situ) PMID:27071517; (Larval:Protruding-mouth, RNA in situ) PMID:27071517; 2 more
- trmu (tRNA 5-methylaminomethyl-2-thiouridylate methyltransferase): (Larval:Day 5, RNA in situ) PMID:30137487
- fgfr3 (fibroblast growth factor receptor 3): (Larval:Day 5, RNA in situ) PMID:23484013
- gna14 (G protein subunit alpha 14): (Adult, RNA in situ) PMID:21452212
- brd2a (bromodomain containing 2a): (Hatching:Pec-fin, RNA in situ) PMID:18402692
- pdx1 (pancreatic and duodenal homeobox 1): (Hatching:Long-pec, RNA in situ) PMID:30428031; (Larval:Protruding-mouth, RNA in situ) PMID:30428031
- shha (sonic hedgehog signaling molecule a): (Hatching:Long-pec, RNA in situ) PMID:21925490
- rsad2 (radical S-adenosyl methionine domain containing 2): (Larval:Day 5, RNA in situ) PMID:36309322
- ptp4a3a (protein tyrosine phosphatase 4A3a): (Larval:Protruding-mouth, RNA in situ) PMID:26846972; (Larval:Day 4, RNA in situ) PMID:26846972
- myog (myogenin): (Larval:Protruding-mouth, RNA in situ) PMID:23760954; (Hatching:Long-pec, RNA in situ) PMID:23760954
- ptch1 (patched 1): (Hatching:Long-pec, RNA in situ) PMID:21925490; (Hatching:Pec-fin, RNA in situ) PMID:21925490
- tp63 (tumor protein p63): (Larval:Days 7-13, immunohistochemistry) PMID:26630178; (Larval:Days 7-13, RNA in situ) PMID:26630178
- crabp2a (cellular retinoic acid binding protein 2, a): (Hatching:Long-pec, RNA in situ) PMID:15661643
- ddx46 (DEAD-box helicase 46): (Larval:Day 4, RNA in situ) PMID:22442707
- rcl1 (RNA terminal phosphate cyclase-like 1): (Larval:Day 5, RNA in situ) PMID:34019640; (Larval:Protruding-mouth, RNA in situ) PMID:34019640; 1 more
- krt5 (keratin 5): (Adult, RNA in situ) PMID:26630178; (Larval:Days 7-13, RNA in situ) PMID:26630178
- eif3hb (eukaryotic translation initiation factor 3, subunit H, b): (Larval:Day 4, RNA in situ) PMID:20503360
- gnaia (guanine nucleotide binding protein (G protein), alpha inhibiting activity polypeptide a): (Adult, RNA in situ) PMID:21452212
- fabp2 (fatty acid binding protein 2, intestinal): (Larval:Protruding-mouth, RNA in situ) PMID:21925490
- muc5.3: (Adult, RNA in situ) PMID:25323747
- fgf10b (fibroblast growth factor 10b): (Larval:Protruding-mouth, RNA in situ) PMID:25326376
- krt4 (keratin 4): (Larval:Days 7-13, RNA in situ) PMID:26630178
- eif3ha (eukaryotic translation initiation factor 3, subunit H, a): (Larval:Day 4, RNA in situ) PMID:20503360
- acta2 (actin alpha 2, smooth muscle): (Larval:Protruding-mouth, RNA in situ) PMID:21925490
- mylpfa (myosin light chain, phosphorylatable, fast skeletal muscle a): (Larval:Protruding-mouth, RNA in situ) PMID:23760954; (Larval:Day 5, RNA in situ) PMID:23760954
- ptges3a (prostaglandin E synthase 3a (cytosolic)): (Larval:Day 4, RNA in situ) PMID:15576635
- muc5.1 (mucin 5.1, oligomeric mucus/gel-forming): (Larval:Day 6, RNA in situ) PMID:22563081
- sox2 (SRY-box transcription factor 2): (Larval:Day 5, immunohistochemistry) PMID:16543359; (Larval:Days 7-13, immunohistochemistry) PMID:26630178; 1 more
- smyhc2 (slow myosin heavy chain 2): (Larval:Day 4, RNA in situ) PMID:18480160
- myod1 (myogenic differentiation 1): (Hatching:Long-pec, RNA in situ) PMID:23760954; (Larval:Protruding-mouth, RNA in situ) PMID:23760954
- npnta (nephronectin a): (Hatching:Long-pec, RNA in situ) PMID:21937601
- plcb2 (phospholipase C, beta 2): (Adult, RNA in situ) PMID:21452212
- ihha (Indian hedgehog signaling molecule a): (Larval:Protruding-mouth, RNA in situ) PMID:21925490; (Hatching:Long-pec, RNA in situ) PMID:21925490
- ly97.3 (lymphocyte antigen 97, tandem duplicate 3): (Larval:Protruding-mouth, RNA in situ) PMID:27071517; (Hatching:Long-pec, RNA in situ) PMID:27071517; 2 more
- myf5 (myogenic factor 5): (Hatching:Long-pec, RNA in situ) PMID:23760954
- mapk7 (mitogen-activated protein kinase 7): (Larval:Protruding-mouth, RNA in situ) PMID:37256363; (Larval:Day 4, RNA in situ) PMID:37256363; 3 more
- st3gal5 (ST3 beta-galactoside alpha-2,3-sialyltransferase 5): (Larval:Protruding-mouth, RNA in situ) PMID:19542236
- irf6 (interferon regulatory factor 6): (Larval:Protruding-mouth, RNA in situ) PMID:15939375

Further genes annotated to more specific terms (2):
- comtb (catechol-O-methyltransferase b)
- fgfr2 (fibroblast growth factor receptor 2)

Structure: esophagus
Esophagus part of the gut that develops from endodermal precursors at the rostral end of the digestive tract.  The esophagus develops independently from the intestine.
Identifier: ZFA:0000204
Synonyms: oesophagus
Parent terms: is a anatomical entity; is a multi-tissue structure; part of gut
Child terms with annotated genes: esophageal epithelium (3)
